Organism: Saccharomyces cerevisiae S288C
Source: Gene Ontology annotations
Aspect: molecular function
Evidence codes: IBA biological aspect of ancestor; IEA electronic annotation

Genes annotated directly (2):
- MSH2 (mismatch repair ATPase MSH2): contributes to, IBA | enables, IEA
- MSH6 (mismatch repair ATPase MSH6): contributes to, IBA | enables, IEA

Genes annotated directly: enables, IEA (12):
MSH1, RAD57, MLH2, MSH4, RAD51, MLH1, DMC1, MSH3, PMS1, MLH3, RAD55, MSH5

GO term: ATP-dependent DNA damage sensor activity
A molecule that recognises toxic DNA structures, and initiates a signaling response, driven by ATP hydrolysis.
Identifier: GO:0140664
Synonyms: ATP-dependent DNA damage sensing activity
Parent terms: is a ATP-dependent activity, acting on DNA; is a DNA damage sensor activity
